# abnormal somatic motor system morphology

Organism: Mus musculus (genes given as human orthologs)
Source: Harmonizome dataset MPO Gene-Phenotype Associations
Set type: phenotype
Association: gene-phenotype associations from phenotyping studies of knockout mice
Measurement: association by various assays depending on phenotype

any structural anomaly of the neural tissue involved in the transmission of motor signals (Mammalian Phenotype Ontology, MP_0001051)

Genes (67):
PRKCQ, MNX1, SKOR2, SNTA1, DAG1, MYCBP2, DNAJC5, DCTN1, FBXO45, COLQ, DOK7, EGR2, HOXA3, CLP1, AGRN, ALS2, LGALS1, CHRNE, CHRNB1, RAPSN, RND3, GPHN, AFG3L2, SLC5A7, NRG1,
MET, USP14, UCHL1, CHAT, ECEL1, COL13A1, LRP4, EEF1A2, KY, DST, HSPG2, DTNA, MMP3, SCYL1, SCN8A, UTRN, LRSAM1, KALRN, MUSK, CHRNA7, CHRNA1, RER1, SLC6A5, EDNRB, SLC18A3,
SMN1, MAPK10, DMD, NES, CACNB4, MADD, IGHMBP2, GARS1, LAMB2, CHRNG, RET, CLIP3, UTP14C, BASP1, CACNA2D2, SYNE1, CACNG2

Link: http://www.informatics.jax.org/searches/Phat.cgi?id=MP:0001051
